Gene list: PIP2(16:1(9Z)/18:1(11Z))
Species: Homo sapiens
Database: Harmonizome dataset HMDB Metabolites of Enzymes
Link: http://www.hmdb.ca/metabolites/HMDB10054
Set type: metabolite
Association: protein-metabolite associations by manual literature curation
Measurement: association by literature curation

Genes (80):
ACAP1, ASAP1, ATP10A, ATP10B, ATP10D, ATP11A, ATP11B, ATP11C, ATP8A1, ATP8A2, ATP8B1, ATP8B2, ATP8B3, ATP8B4, ATP9A, CAVIN2, INPP5D, INPPL1, PIGA, PIGB, PIGC, PIGF, PIGG, PIGH, PIGL,
PIGM, PIGN, PIGO, PIGQ, PIGS, PIGT, PIGU, PIGV, PIGW, PIGX, PIGY, PIGZ, PIK3C3, PIK3CA, PIK3CB, PIK3CD, PIK3CG, PIP4P1, PIP4P2, PISD, PITPNA, PITPNB, PITPNC1, PITPNM1, PITPNM2,
PITPNM3, PLA1A, PLCB1, PLCB2, PLCB3, PLCB4, PLCD1, PLCD3, PLCD4, PLCE1, PLCG1, PLCG2, PLCH1, PLCH2, PLCXD1, PLCXD2, PLCXD3, PLCZ1, PLEKHA8, PLSCR1, PLSCR2, PLSCR3, PLSCR4, PLSCR5, PLTP,
PREX1, PTDSS1, PTDSS2, PTEN, TPTE2
